GO term: alkaloid catabolic process
Species: Sus scrofa
Database: Gene Ontology annotations
Description: The chemical reactions and pathways resulting in the breakdown of alkaloids, nitrogen containing natural products not otherwise classified as peptides, nonprotein amino acids, amines, cyanogenic glycosides, glucosinolates, cofactors, phytohormones or primary metabolites (such as purine or pyrimidine bases).
Identifier: GO:0009822
Synonyms: alkaloid breakdown; alkaloid catabolism; alkaloid degradation
Parent terms: is a catabolic process; is a alkaloid metabolic process
Aspect: biological process
Evidence codes: IEA electronic annotation

Genes annotated directly (1):
- CYP2D6 (cytochrome P450 family 2 subfamily D member 6): involved in, IEA
